Disease: dentin dysplasia type IB
Species: Drosophila melanogaster
Database: Alliance of Genome Resources disease annotations
Description: A dentin dysplasia characterized by teeth with crowns that have normal morphology and roots that are short, blunt, and malformed, resulting in tooth hypermobility and subsequent exfoliation of permanent dentition starting in the second decade that has material basis in heterozygous mutation in the VPS4B gene on chromosome 18q21.
Identifier: DOID:0070705
Synonyms: DENTIN DYSPLASIA, TYPE IB
Parent terms: is a autosomal dominant disease; is a dentin dysplasia
Evidence codes: IEA electronic annotation

Associated genes (1):
- Vps4 (Vacuolar protein sorting 4): implicated via orthology, IEA based on VPS4B (Hsa)
